AIDS-Associated Nephropathy
Homo sapiens, DisGeNET, all sources

UMLS: C0078911
Class: Disease or Syndrome

Score 0.1 to 0.3 (2):
NOTCH4, APOL1

Score below 0.1, mostly text-mined (43):
MYH9, ACTN4, ACE, MAPK1, AGRP, AGTR1, APOE, AQP4, CD4, KLF6, RCAN1, EPHB2, MTOR, GLI1, CMKLR2, CFH, HSPG2, IFNA1, IFNGR1, IGFBP7, ITIH4, KDR, LCN2, PTCH1, RARA,
RBBP6, REN, STAT3, TAT, TERT, TGFB1, TGFB3, TNF, TYRO3, VEGFA, ARTN, UBD, SYNPO, DKK1, HIPK2, KLF15, CMIP, SDK1
